# DIETHYLSTILBESTROL

Organism: Homo sapiens
Source: Enrichr library DGIdb Drug Targets 2024
Set type: protein targets of a drug or compound
Resource: https://dgidb.org/

Genes (18):
AR, CYP2C19, CYP2C9, CYP2D6, CYP3A4, DNMT1, ESR1, ESRRB, ESRRG, GMNN, HRAS, LPO, NFE2L2, NR1H4, NR1I2, PTGES3, RORC, SLC5A7
